Phenotype: arrest of male meiosis
Species: Mus musculus
Database: Mouse Genome Informatics, Mammalian Phenotype annotations of single-gene genotypes
Description: cessation of the progression of the process of nuclear division that results in sperm with one half the normal chromosome number of the original cell
Identifier: MP:0008261
Parent terms: is a arrest of spermatogenesis; is a abnormal male meiosis

Genes whose perturbation gives this phenotype (149):
- 1700028K03Rik (RIKEN cDNA 1700028K03 gene): 1700028K03Rik<em1Jzc>/1700028K03Rik<em1Jzc> PMID:30949703
- 1700102P08Rik (RIKEN cDNA 1700102P08 gene): 1700102P08Rik<em1Feis>/1700102P08Rik<em1Feis> PMID:31930642
- 4930447C04Rik (RIKEN cDNA 4930447C04 gene): 4930447C04Rik<em1Amp>/4930447C04Rik<em1Amp> PMID:27796301
- Agpat1 (1-acylglycerol-3-phosphate O-acyltransferase 1): Agpat1<tm1Garg>/Agpat1<tm1Garg> PMID:28973305
- Akap9 (A kinase anchor protein 9): Akap9<mei2-5>/Akap9<mei2-5> PMID:12855593
- Ankrd31 (ankyrin repeat domain 31): Ankrd31<em1Atot>/Ankrd31<em1Atot> PMID:31000436; Ankrd31<em1Sky>/Ankrd31<em1Sky> PMID:31003867
- Ar (androgen receptor): Ar<Tfm>/Y PMID:5452809; Ar<Tfm>/Y PMID:18401008; Ar<tm1.1Reb>/Y PMID:14701682; 1 more
- Atm (ataxia telangiectasia mutated): Atm<tm1Bal>/Atm<tm1Bal> PMID:8843194
- Bax (BCL2-associated X protein): Bax<tm1Sjk>/Bax<tm1Sjk> PMID:16270031
- Bend2 (BEN domain containing 2): Bend2<em1Hncs>/0 PMID:35613276
- Brdt (bromodomain, testis-specific): Brdt<tm1a(EUCOMM)Wtsi>/Brdt<tm1a(EUCOMM)Wtsi> PMID:22922464; Brdt<tm1a(EUCOMM)Wtsi>/Brdt<tm1a(EUCOMM)Wtsi> PMID:26994494
- Bsg (basigin): Bsg<tm1Tmu>/Bsg<tm1Tmu> PMID:9501026
- Ccna1 (cyclin A1): Ccna1<tm1Djw>/Ccna1<tm1Djw> PMID:9843212
- Ccnb1ip1 (cyclin B1 interacting protein 1): Ccnb1ip1<mei4>/Ccnb1ip1<mei4> PMID:17784788
- Cdc14a (CDC14 cell division cycle 14A): Cdc14a<em1Jgao>/Cdc14a<em1Jgao> PMID:32679235
- Cep250 (centrosomal protein 250): Cep250<em1Glvr>/Cep250<em1Glvr> PMID:35127699
- Cga (glycoprotein hormones, alpha subunit): Cga<tm1Sac>/Cga<tm1Sac> PMID:7544315
- Cks2 (CDC28 protein kinase regulatory subunit 2): Cks2<tm1Sir>/Cks2<tm1Sir> PMID:12714746
- Cnbd2 (cyclic nucleotide binding domain containing 2): Cnbd2<tm1Dwac>/Cnbd2<tm1Dwac> PMID:24339785
- Cpeb1 (cytoplasmic polyadenylation element binding protein 1): Cpeb1<tm1Rcht>/Cpeb1<tm1Rcht> PMID:11702780
- Crem (cAMP responsive element modulator): Crem<tm1Gsc>/Crem<tm1Gsc> PMID:8600391
- Ddx4 (DEAD box helicase 4): Ddx4<tm1Tnc>/Ddx4<tm1Tnc> PMID:10766740; Ddx4<tm1Tnc>/Ddx4<tm1Tnc> PMID:17038506
- Dmc1 (DNA meiotic recombinase 1): Dmc1<tm1Jcs>/Dmc1<tm1Jcs> PMID:9660953; Dmc1<tm1Tkm>/Dmc1<tm1Tkm> PMID:9660954; Dmc1<Mei11>/Dmc1<+> PMID:17425408; 1 more
- Dmrtb1 (DMRT-like family B with proline-rich C-terminal, 1): Dmrtb1<tm1.1Zark>/Dmrtb1<tm1.1Zark> PMID:25249458
- Dmrtc2 (doublesex and mab-3 related transcription factor like family C2): Dmrtc2<tm1(cre)Knis>/Dmrtc2<tm1(cre)Knis> PMID:17098235; Dmrtc2<tm1.2Zark>/Dmrtc2<tm1.2Zark> PMID:17447844
- Dnmt3c (DNA methyltransferase 3C): Dnmt3c<rahu>/Dnmt3c<rahu> PMID:28854222
- Dnmt3l (DNA methyltransferase 3-like): Dnmt3l<tm1Scot>/Dnmt3l<tm1Scot> PMID:15753313
- Eif4g3 (eukaryotic translation initiation factor 4 gamma, 3): Eif4g3<repro8>/Eif4g3<repro8> PMID:20430745; Eif4g3<Gt(XC431)Byg>/Eif4g3<repro8> PMID:20430745; Eif4g3<repro8>/Eif4g3<repro8> PMID:29161344
- Fbxo43 (F-box protein 43): Fbxo43<tm1.2Kald>/Fbxo43<tm1.2Kald> PMID:28723571
- Fkbp6 (FK506 binding protein 6): Fkbp6<tm1Pngr>/Fkbp6<tm1Pngr> PMID:12764197
- Gal3st1 (galactose-3-O-sulfotransferase 1): Gal3st1<tm1Kho>/Gal3st1<tm1Kho> PMID:11917099
- Gnpat (glyceronephosphate O-acyltransferase): Gnpat<tm1Just>/Gnpat<tm1Just> PMID:12874108
- Gnrh1 (gonadotropin releasing hormone 1): Gnrh1<hpg>/Gnrh1<hpg> PMID:198666
- Gnrhr (gonadotropin releasing hormone receptor): Gnrhr<hh>/Gnrhr<hh> PMID:15625238
- Gtsf1 (gametocyte specific factor 1): Gtsf1<tm1Miya>/Gtsf1<tm1Miya> PMID:19735653
- H2ax (H2A.X variant histone): H2ax<tm1Nus>/H2ax<tm1Nus> PMID:11934988
- Henmt1 (HEN1 methyltransferase homolog 1 (Arabidopsis)): Henmt1<em2Pdz>/Henmt1<em2Pdz>
- Hfm1 (helicase for meiosis 1): Hfm1<Gt(OST347241)Lex>/Hfm1<Gt(OST347241)Lex> PMID:23555294
- Hormad1 (HORMA domain containing 1): Hormad1<tm1Rajk>/Hormad1<tm1Rajk> PMID:21079677; Hormad1<tm1Kura>/Hormad1<tm1Kura> PMID:22530760
- Hsf5 (heat shock transcription factor family member 5): Hsf5<em1Asla>/Hsf5<em1Asla> PMID:37206036
- Hsp90aa1 (heat shock protein 90, alpha (cytosolic), class A member 1): Hsp90aa1<Gt(XE444)Byg>/Hsp90aa1<Gt(XE444)Byg> PMID:21209834
- Hspa4 (heat shock protein family A (Hsp70) member 4): Hspa4<tm1Imad>/Hspa4<tm1Imad> PMID:21487003
- Hspbp1 (HSPA (heat shock 70kDa) binding protein, cytoplasmic cochaperone 1): Hspbp1<tm1Jhoh>/Hspbp1<tm1Jhoh> PMID:24899640
- Ing2 (inhibitor of growth family, member 2): Ing2<tm1.1Ccha>/Ing2<tm1.1Ccha> PMID:21124965
- Kash5 (KASH domain containing 5): Kash5<tm1b(KOMP)Wtsi>/Kash5<tm1b(KOMP)Wtsi> PMID:24062341
- Kctd19 (potassium channel tetramerisation domain containing 19): Kctd19<em1Osb>/Kctd19<em1Osb> PMID:33961623
- Kif18a (kinesin family member 18A): Kif18a<tm1Zgwg>/Kif18a<tm1Zgwg> PMID:20981276
- Kiss1r (KISS1 receptor): Kiss1r<tm1Coll>/Kiss1r<tm1Coll> PMID:14573733
- Kl (klotho): Kl<kl>/Kl<kl> PMID:9363890
- Lmna (lamin A): Lmna<tm1Stw>/Lmna<tm1Stw> PMID:14996939; Lmna<tm1Rben>/Lmna<tm1Rben> PMID:23382700
- Lvs (lacking vigorous sperm): Dms/Dms<+> PMID:11870080
- M1ap (meiosis 1 associated protein): M1ap<Gt(RRO290)Byg>/M1ap<Gt(RRO290)Byg> PMID:23269666
- Majin (membrane anchored junction protein): Majin<em1Smtb>/Majin<em1Smtb> PMID:34326397; Majin<em2Smtb>/Majin<em2Smtb> PMID:34326397
- Map2 (microtubule-associated protein 2): Map2<repro4>/Map2<repro4>; Map2<repro4>/Map2<repro4> PMID:24501684
- Map7 (microtubule-associated protein 7): Map7<mshi>/Map7<mshi> PMID:8875885
- Mcm8 (minichromosome maintenance 8 homologous recombination repair factor): Mcm8<tm1.1Geno>/Mcm8<tm1.1Geno> PMID:22771120
- Mcm9 (minichromosome maintenance 9 homologous recombination repair factor): Mcm9<Gt(AW0655)Wtsi>/Mcm9<Gt(AW0655)Wtsi> PMID:21987787; Mcm9<Gt(XG743)Byg>/Mcm9<Gt(XG743)Byg> PMID:21987787; Mcm9<Gt(AW0655)Wtsi>/Mcm9<Gt(XG743)Byg> PMID:21987787
- Mcmdc2 (minichromosome maintenance domain containing 2): Mcmdc2<tm3b(EUCOMM)Hmgu>/Mcmdc2<tm3b(EUCOMM)Hmgu> PMID:27760146
- Mcph1 (microcephaly, primary autosomal recessive 1): Mcph1<tm1.2Kali>/Mcph1<tm1.2Kali> PMID:20107607
- Mei1 (meiotic double-stranded break formation protein 1): Mei1<m1Jcs>/Mei1<m1Jcs> PMID:10700192
- mei2-7: mei2-7/mei2-7 PMID:12855593
- Mei4 (meiotic double-stranded break formation protein 4): Mei4<tm1Bdm>/Mei4<tm1Bdm> PMID:20551173
- mei7: mei7/mei7 PMID:12855593
- Meikin (meiotic kinetochore factor): Meikin<tm1Yow>/Meikin<tm1Yow> PMID:25533956
- Meioc (meiosis specific with coiled-coil domain): Meioc<tm1a(KOMP)Wtsi>/Meioc<tm1a(KOMP)Wtsi> PMID:26742488
- Meiosin (meiosis initiator): Meiosin<em1Keish>/Meiosin<em1Keish> PMID:32032549
- Mgat2 (mannoside acetylglucosaminyltransferase 2): Mgat2<tm1.1Jxm>/Mgat2<tm1.1Jxm> PMID:11805078
- Mir202 (microRNA 202): Mir202<em1Hncs>/Mir202<em1Hncs> PMID:35712867
- Mlh1 (mutL homolog 1): Mlh1<tm1Rak>/Mlh1<tm1Rak> PMID:8674118; Mlh1<tm1Lisk>/Mlh1<tm1Lisk> PMID:8673133; Mlh1<tm1Wed>/Mlh1<tm1Wed> PMID:18337503
- Morc1 (microrchidia 1): Morc1<Tg(Tyr)1Az>/Morc1<Tg(Tyr)1Az> PMID:9826705
- Morc2b (microrchidia 2B): Morc2b<tm1Jw>/Morc2b<tm1Jw> PMID:29329290
- Mov10l1 (Mov10 like RISC complex RNA helicase 1): Mov10l1<tm1.2Eno>/Mov10l1<tm1.2Eno> PMID:20547853; Mov10l1<tm1.2Jw>/Mov10l1<tm1.2Jw> PMID:20534472
- Msh5 (mutS homolog 5): Msh5<tm1Htr>/Msh5<tm1Htr> PMID:10072381
- Mybl1 (Myb proto-oncogene like 1): Mybl1<tm1Epr>/Mybl1<tm1Epr> PMID:21750041; Mybl1<repro9>/Mybl1<repro9> PMID:21750041; Mybl1<repro9>/Mybl1<tm1Epr> PMID:21750041
- Ndc1 (NDC1 transmembrane nucleoporin): Ndc1<sks>/Ndc1<sks> PMID:3220432
- Nkapl (NFKB activating protein-like): Nkapl<tm1(KOMP)Vlcg>/Nkapl<tm1(KOMP)Vlcg> PMID:25875095
- Nr2c2 (nuclear receptor subfamily 2, group C, member 2): Nr2c2<tm1Chc>/Nr2c2<tm1Chc> PMID:15199144
- Nxf2 (nuclear RNA export factor 2): Nxf2<tm1.2Jw>/Y PMID:19345203
- Piwil1 (piwi-like RNA-mediated gene silencing 1): Piwil1<tm1Hfl>/Piwil1<tm1Hfl> PMID:12062093
- Piwil2 (piwi-like RNA-mediated gene silencing 2): Piwil2<tm1Nkn>/Piwil2<tm1Nkn> PMID:14736746; Piwil2<tm1.1Doca>/Piwil2<tm1.1Doca> PMID:22020280
- Piwil4 (piwi-like RNA-mediated gene silencing 4): Piwil4<tm1Ghan>/Piwil4<tm1Ghan> PMID:17395546
- Pld6 (phospholipase D family member 6): Pld6<tm1.1Mafr>/Pld6<tm1.1Mafr> PMID:21397848; Pld6<tm1.1Hsas>/Pld6<tm1.1Hsas> PMID:21397847
- Pold3 (polymerase (DNA-directed), delta 3, accessory subunit): Pold3<em1Linl>/Pold3<+> PMID:29447390
- Ppp2r1b (protein phosphatase 2, regulatory subunit A, beta): Ppp2r1b<tm1.2Yxy>/Ppp2r1b<tm1.2Yxy> PMID:33913576
- Prdm9 (PR domain containing 9): Prdm9<tm1Ymat>/Prdm9<tm1Ymat> PMID:16292313; Prdm9<repro7>/Prdm9<repro7>; Prdm9<em2Kpgn>/Prdm9<em2Kpgn> PMID:33097538; 1 more
- Prokr2 (prokineticin receptor 2): Prokr2<tm1Api>/Prokr2<tm1Api> PMID:16537498
- Psma8 (proteasome subunit alpha 8): Psma8<em1Yuc>/Psma8<em1Yuc> PMID:31358751
- Psmc3ip (proteasome (prosome, macropain) 26S subunit, ATPase 3, interacting protein): Psmc3ip<tm1Rdco>/Psmc3ip<tm1Rdco> PMID:14667414
- Rad21l (RAD21-like (S. pombe)): Rad21l<tm1Amp>/Rad21l<tm1Amp> PMID:21743440; Rad21l<tm1Yow>/Rad21l<tm1Yow> PMID:24589552
- Rad51ap2 (RAD51 associated protein 2): Rad51ap2<em1Qsh>/Rad51ap2<em1Qsh> PMID:35020426
- Rad51c (RAD51 paralog C): Rad51c<tm1Sks>/Rad51c<tm1.1Sks> PMID:17312021
- Ranbp9 (RAN binding protein 9): Ranbp9<Gt(RHA056)Byg>/Ranbp9<Gt(RHA056)Byg> PMID:21561988
- Rbmxl2 (RNA binding motif protein, X-linked-like 2): Rbmxl2<tm1.2Dell>/Rbmxl2<tm1.2Dell> PMID:30674417
- Rec8 (REC8 meiotic recombination protein): Rec8<mei8>/Rec8<mei8> PMID:15515002; Rec8<tm1Mjm>/Rec8<tm1Mjm> PMID:15935783
- repro14: repro14/repro14
- repro30: repro30/repro30
- repro36: repro36/repro36
- repro46: repro46/repro46
- Rnf212 (ring finger protein 212): Rnf212<repro57>/Rnf212<repro57>
- Rnf216 (ring finger protein 216): Rnf216<em1Lijd>/Rnf216<em1Lijd> PMID:33724554
- Rpl10l (ribosomal protein L10-like): Rpl10l<em1Qsh>/Rpl10l<em1Qsh> PMID:28502657
- Scai (suppressor of cancer cell invasion): Scai<tm1b(EUCOMM)Hmgu>/Scai<tm1b(EUCOMM)Hmgu> PMID:27820601
- Scmh1 (Scm polycomb group homolog 1): Scmh1<tm1Hko>/Scmh1<tm1Hko> PMID:17215307
- Setx (senataxin): Setx<tm1.1Mfl>/Setx<tm1.1Mfl> PMID:23593030
- Sgo2a (shugoshin 2A): Sgo2a<Gt(D025B05)Wrst>/Sgo2a<Gt(D025B05)Wrst> PMID:18765791
- Shcbp1l (Shc SH2-domain binding protein 1-like): Shcbp1l<tm1a(KOMP)Wtsi>/Shcbp1l<tm1a(KOMP)Wtsi> PMID:24557841
- Shoc1 (shortage in chiasmata 1): Shoc1<tm2Rjpz>/Shoc1<tm2Rjpz> PMID:29742103
- Siah1a (siah E3 ubiquitin protein ligase 1A): Siah1a<tm1Ddlb>/Siah1a<tm1Ddlb> PMID:11884614
- Sirt1 (sirtuin 1): Sirt1<tm1Mcby>/Sirt1<tm1Mcby> PMID:18987333
- Slc19a2 (solute carrier family 19 (thiamine transporter), member 2): Slc19a2<tm1Gelb>/Slc19a2<tm1Gelb> PMID:14738878; Slc19a2<tm1Ejn>/Slc19a2<tm1Ejn> PMID:14567973
- Slc25a31 (solute carrier family 25 (mitochondrial carrier; adenine nucleotide translocator), member 31): Slc25a31<tm1Nte>/Slc25a31<tm1Nte> PMID:17681941
- Smc1b (structural maintenance of chromosomes 1B): Smc1b<tm1Jess>/Smc1b<tm1Jess> PMID:15146193
- Spast (spastin): Spast<tm1a(KOMP)Wtsi>/Spast<tm1a(KOMP)Wtsi> PMID:36971361
- Spata22 (spermatogenesis associated 22): Spata22<repro42>/Spata22<repro42> PMID:22011390; Spata22<repro42>/Spata22<tm1a(KOMP)Wtsi> PMID:28297563; Spata22<tm1a(KOMP)Wtsi>/Spata22<tm1a(KOMP)Wtsi> PMID:28297563; 1 more
- Spdya (speedy/RINGO cell cycle regulator family, member A): Spdya<tm1.1Klad>/Spdya<tm1.1Klad> PMID:28031483
- Spo11 (SPO11 initiator of meiotic double stranded breaks): Spo11<tm1Rdco>/Spo11<tm1Rdco> PMID:11106738; Spo11<tm1Rdco>/Spo11<tm1Rdco> PMID:18694567; Spo11<tm1Mjn>/Spo11<tm1Mjn> PMID:24589552; 2 more
- Stra8 (stimulated by retinoic acid gene 8): Stra8<tm1.1Nbg>/Stra8<tm1.1Nbg> PMID:18799790; Stra8<em4Keish>/Stra8<em4Keish> PMID:32032549
- Stx2 (syntaxin 2): Stx2<repro34>/Stx2<repro34> PMID:18277055
- Sun1 (Sad1 and UNC84 domain containing 1): Sun1<tm1Mhan>/Sun1<tm1Mhan> PMID:17543860; Sun1<tm1.1Ktj>/Sun1<tm1.1Ktj> PMID:19211677
- Swsap1 (SWIM type zinc finger 7 associated protein 1): Swsap1<em1Mjn>/Swsap1<em1Mjn> PMID:30305635
- Syce1 (synaptonemal complex central element protein 1): Syce1<tm1Hgu>/Syce1<tm1Hgu> PMID:19247432; Syce1<em1Rrca>/Syce1<em1Rrca> PMID:32402064
- Syce2 (synaptonemal complex central element protein 2): Syce2<Gt(FHCRC-GT-S8-7E1)Sor>/Syce2<Gt(FHCRC-GT-S8-7E1)Sor> PMID:17339376
- Sycp1 (synaptonemal complex protein 1): Sycp1<tm1Aps>/Sycp1<tm1Aps> PMID:15937223
- Sycp2 (synaptonemal complex protein 2): Sycp2<tm1Jw>/Sycp2<tm1Jw> PMID:16717126
- Sycp3 (synaptonemal complex protein 3): Sycp3<tm1Hoog>/Sycp3<tm1Hoog> PMID:10678170
- Tcfl5 (transcription factor-like 5 (basic helix-loop-helix)): Tcfl5<tm1.1Frem>/Tcfl5<tm1.1Frem> PMID:35768632
- Tdrd12 (tudor domain containing 12): Tdrd12<repro23>/Tdrd12<repro23>
- Tdrd5 (tudor domain containing 5): Tdrd5<tm1Sait>/Tdrd5<tm1Sait> PMID:21383078
- Tdrd9 (tudor domain containing 9): Tdrd9<tm1.1Chum>/Tdrd9<tm1.1Chum> PMID:20059948
- Tdrkh (tudor and KH domain containing protein): Tdrkh<tm1.2Hfl>/Tdrkh<tm1.2Hfl> PMID:23714778
- Tent5c (terminal nucleotidyltransferase 5C): Tent5c<em1Adki>/Tent5c<em1Adki> PMID:38909026
- Terb1 (telomere repeat binding bouquet formation protein 1): Terb1<tm1a(KOMP)Mbp>/Terb1<tm1a(KOMP)Mbp> PMID:24413433
- Terb2 (telomere repeat binding bouquet formation protein 2): Terb2<em1Leim>/Terb2<em1Leim> PMID:30718482; Terb2<em2Leim>/Terb2<em2Leim> PMID:30718482
- Tesmin (testis expressed metallothionein like): Tesmin<em1Osb>/Tesmin<em1Osb> PMID:31916570; Tesmin<em2Qsh>/Tesmin<em2Qsh> PMID:34388164; Tesmin<em1Qsh>/Tesmin<em1Qsh> PMID:34388164
- Tex14 (testis expressed gene 14 intercellular bridge forming factor): Tex14<tm1Zuk>/Tex14<tm1Zuk> PMID:16549803
- Tex15 (testis expressed gene 15 meiosis and synapsis associated): Tex15<tm1Jw>/Tex15<tm1Jw> PMID:18283110
- Tex19.1 (testis expressed gene 19.1): Tex19.1<tm1(rtTA2S*M2,lacZ)Jw>/Tex19.1<tm1(rtTA2S*M2,lacZ)Jw> PMID:21103378; Tex19.1<tm1.2Ics>/Tex19.1<tm1.2Ics> PMID:23674551
- Top6bl (TOP6B like initiator of meiotic double strand breaks): Top6bl<em1Arte>/Top6bl<em2Arte> PMID:26917764; Top6bl<em2Arte>/Top6bl<em2Arte> PMID:26917764
- Topaz1 (testis and ovary specific PAZ domain containing 1): Topaz1<tm1Ics>/Topaz1<tm1Ics> PMID:26358182
- Trip13 (thyroid hormone receptor interactor 13): Trip13<Gt(RRB047)Byg>/Trip13<Gt(RRB047)Byg> PMID:17696610; Trip13<Gt(CH0621)Wtsi>/Trip13<Gt(CH0621)Wtsi> PMID:20711356
- Tsc22d3 (TSC22 domain family, member 3): Tsc22d3<tm1.1Ric>/Y PMID:22110132; Tsc22d3<tm1.2Hum>/Y PMID:22571926
- Tsn (translin): Tsn<Gt(OST63223)Lex>/Tsn<Gt(OST63223)Lex> PMID:12944470
- Ubb (ubiquitin B): Ubb<tm1Rrk>/Ubb<tm1Rrk> PMID:18070917
- Ubr2 (ubiquitin protein ligase E3 component n-recognin 2): Ubr2<tm1Ytkw>/Ubr2<tm1Ytkw> PMID:14585983
- Ythdc2 (YTH domain containing 2): Ythdc2<em1Chhe>/Ythdc2<em1Chhe> PMID:28809393; Ythdc2<em1Embrp>/Ythdc2<em1Embrp> PMID:29033321; Ythdc2<ketu>/Ythdc2<ketu> PMID:29360036; 2 more
- Zc3hc1 (zinc finger, C3HC type 1): Zc3hc1<tm1.2Jduy>/Zc3hc1<tm1.2Jduy> PMID:22696294
- Zcwpw1 (zinc finger, CW type with PWWP domain 1): Zcwpw1<em1Kliu>/Zcwpw1<em1Kliu> PMID:31453335; Zcwpw1<em1(IMPC)Tcp>/Zcwpw1<em1(IMPC)Tcp> PMID:32744506
- Zfp541 (zinc finger protein 541): Zfp541<em1Fcw>/Zfp541<em1Fcw> PMID:35341968
- Zmym3 (zinc finger, MYM-type 3): Zmym3<em1Hncs>/Zmym3<em1Hncs> PMID:28661483
